Organism: Homo sapiens
Source: Gene Ontology annotations
Aspect: biological process
Evidence codes: IBA biological aspect of ancestor; IDA direct assay; IEA electronic annotation; IGI genetic interaction; IMP mutant phenotype; ISS sequence or structural similarity; NAS non-traceable author statement

Genes annotated directly (13):
- CRIPTO3 (cripto, EGF-CFC family member 3): involved in, IBA
- DAND5 (DAN domain BMP antagonist family member 5): involved in, NAS (part of determination of left/right asymmetry in lateral mesoderm) PMID:17507406
- SMAD2 (SMAD family member 2): involved in, IMP PMID:15150278; IMP (part of determination of left/right asymmetry in lateral mesoderm) PMID:17239842
- SMAD3 (SMAD family member 3): involved in, IMP PMID:15150278
- CFC1 (cryptic, EGF-CFC family member 1): involved in, IMP PMID:12052855; IBA
- CITED2 (Cbp/p300 interacting transactivator with ED-rich tail 2): involved in, ISS (part of determination of left/right asymmetry in lateral mesoderm; part of outflow tract morphogenesis; part of ventricular septum morphogenesis; part of spleen development; part of embryonic heart tube left/right pattern formation); IEA
- ACVR1C (activin A receptor type 1C): involved in, IMP PMID:15150278
- NODAL (nodal growth differentiation factor): involved in, IGI with ACVR1C (occurs in trophoblast cell; part of apoptotic signaling pathway) PMID:15150278; IDA (part of positive regulation of angiogenesis; causally upstream of positive regulation of vascular endothelial growth factor production) PMID:21116837; ISS (part of determination of left/right asymmetry in lateral mesoderm); IBA; 1 more
- FOXH1 (forkhead box H1): involved in, NAS (part of determination of left/right asymmetry in lateral mesoderm) PMID:17507406
- ACVR1B (activin A receptor type 1B): involved in, IGI with UniProtKB:P43021 PMID:11389842
- CFC1B (cryptic, EGF-CFC family member 1B): involved in, IBA
- CRIPTO (cripto, EGF-CFC family member): involved in, IBA
- NOG (noggin): involved in, IMP (part of cell differentiation in hindbrain; part of neural plate anterior/posterior regionalization) PMID:8582276

GO term: nodal signaling pathway
The series of molecular signals initiated by nodal protein binding to an activin receptor on the surface of a target cell, and ending with the regulation of a downstream cellular process, e.g. transcription.
Identifier: GO:0038092
Synonyms: nodal signaling; nodal signalling pathway
Parent terms: is a activin receptor signaling pathway
